PMC9537453-DataSheet1.docx-1-CSF1R CSF1R
Homo sapiens, Enrichr library Rummagene kinases

Study: PMC9537453
Set type: gene sets mined from supplementary tables of open-access papers
Resource: https://rummagene.com/

Genes (19):
- CSRP2 (cysteine and glycine rich protein 2)
- CTNNB1 (catenin beta 1)
- CTSD (cathepsin D)
- CTSK (cathepsin K)
- CXCL16 (C-X-C motif chemokine ligand 16)
- CYP1B1 (cytochrome P450 family 1 subfamily B member 1)
- CYP51A1 (cytochrome P450 family 51 subfamily A member 1)
- DIO3 (iodothyronine deiodinase 3)
- DNASE1L3 (deoxyribonuclease 1L3)
- DPP4 (dipeptidyl peptidase 4)
- DUSP1 (dual specificity phosphatase 1)
- EDN1 (endothelin 1)
- EFNB2 (ephrin B2)
- ELN (elastin)
- ENTPD1 (ectonucleoside triphosphate diphosphohydrolase 1)
- ERBB2 (erb-b2 receptor tyrosine kinase 2)
- ETS1 (ETS proto-oncogene 1, transcription factor)
- FASLG (Fas ligand)
- FBLN1 (fibulin 1)
